GO term: fin morphogenesis
Species: Xenopus laevis
Database: Gene Ontology annotations
Description: The process in which the anatomical structures of a fin are generated and organized.
Identifier: GO:0033334
Parent terms: is a appendage morphogenesis; part of fin development
Aspect: biological process
Evidence codes: IMP mutant phenotype

Genes annotated directly (1):
- rdd3.L (riddle 3 L homeolog): acts upstream of or within, IMP PMID:18693808
